Organism: Rattus norvegicus
Source: Rat Genome Database disease ontology annotations
Evidence codes: ISO sequence orthology

Genes annotated directly (5):
- Mgmt (O-6-methylguanine-DNA methyltransferase): ISO PMID:17278096
- Slc2a2 (solute carrier family 2 member 2): ISO PMID:12114701; ISO PMID:8421107
- Men1 (menin 1): ISO PMID:15944766; ISO from CTD PMID:17961653
- Igf1r (insulin-like growth factor 1 receptor): ISO PMID:15867218
- Met (MET proto-oncogene, receptor tyrosine kinase): severity, ISO PMID:12114431

Disease: gastrinoma
A neuroendocrine tumor that results in an overproduction of gastric acid.
Identifier: DOID:5577
Synonyms: gastrin cell tumour; Gastrinomas; Gastrin Producing Tumor; Gastrin-Producing Tumors; gastrin secreting tumor; malignant gastrinoma
Parent terms: is a neuroendocrine tumor; is a pancreatic endocrine carcinoma
Child terms with annotated genes: duodenal gastrinoma (1)
